Phenotype: decreased substantia nigra size
Species: Rattus norvegicus
Database: Rat Genome Database, Mammalian Phenotype annotations
Description: decreased size of the substantia nigra
Identifier: MP:0020543
Synonyms: decreased locus niger size; decreased nucleus niger size; reduced locus niger size; reduced nucleus niger size; reduced substantia nigra size; small locus niger
Parent terms: is a abnormal substantia nigra size

Genes whose perturbation gives this phenotype (1):
- Pink1 (PTEN induced kinase 1): PMID:25421206
